Organism: Homo sapiens
Source: PathWhiz, Enrichment Map gene sets

Genes (21):
- TM7SF2 (transmembrane 7 superfamily member 2)
- NSDHL (NAD(P) dependent 3-beta-hydroxysteroid dehydrogenase NSDHL)
- HSD17B7 (hydroxysteroid 17-beta dehydrogenase 7)
- MVD (mevalonate diphosphate decarboxylase)
- SC5D (sterol-C5-desaturase)
- PMVK (phosphomevalonate kinase)
- FDPS (farnesyl diphosphate synthase)
- IDI1 (isopentenyl-diphosphate delta isomerase 1)
- GGPS1 (geranylgeranyl diphosphate synthase 1)
- MSMO1 (methylsterol monooxygenase 1)
- LIPA (lipase A, lysosomal acid type)
- SQLE (squalene epoxidase)
- MVK (mevalonate kinase)
- CYP51A1 (cytochrome P450 family 51 subfamily A member 1)
- ACAT2 (acetyl-CoA acetyltransferase 2)
- HMGCR (3-hydroxy-3-methylglutaryl-CoA reductase)
- DHCR24 (24-dehydrocholesterol reductase)
- EBP (EBP cholestenol delta-isomerase)
- LSS (lanosterol synthase)
- SOAT1 (sterol O-acyltransferase 1)
- FDFT1 (farnesyl-diphosphate farnesyltransferase 1)

Pathway: Smith-Lemli-Opitz Syndrome (SLOS)
Identifier: PW000095
